Organism: Homo sapiens
Source: ChEA3, ARCHS4 co-expression library
Content: the 300 genes whose expression follows the factor's most closely across public RNA-seq samples

Co-expressed genes (300):
HUWE1, PRRC2A, KMT2D, BLTP2, PRPF8, ACIN1, TRRAP, GCN1, CHD4, HNRNPL, SRRM2, SP1, EIF4G1, KDM5C, INCENP, NSD1, HNRNPUL1, U2AF2, NOP9, LARP1, PRRC2B, UBR4, TRIP12, HCFC1, GTF3C1,
EEF2, CNOT1, ARHGAP35, UBTF, LMNB1, PBX2, UPF1, ATXN7L3, IGHD1-1, IGHD1-14, IGHD1-20, IGHD1-26, IGHD1-7, IGHD1OR15-1A, IGHD1OR15-1B, IGHD2-21, IGHD4-11, IGHD4-17, IGHD4-23, IGHD4-4, IGHD4OR15-4A, IGHD4OR15-4B, IGHD5-12, IGHD5-18, IGHD5-24,
IGHD5-5, IGHD5OR15-5A, IGHD5OR15-5B, IGHD6-13, IGHD6-19, IGHD6-25, IGHD6-6, IGHD7-27, IGHVIII-22-2, TRBD1, TRDD1, TRDD2, TRDD3, NMTRS-TGA3-1, SUPT6H, TRIM60P10Y, ELOCP4, PRKDC, IGHD3OR15-3A, IGHD3OR15-3B, KRTAP5-14P, TSPY21P, ELOCP13, LMNB2, YWHAEP2,
NUFIP2, NACC1, HNRNPU, CHD3, EIF4B, SREBF2, MTND3P3, RCC2, WNK1, SRCAP, TSPY16P, ELOCP9, IPO7, IGHD2OR15-2A, IGHD2OR15-2B, CDY8P, GATAD2A, ZC3H7B, ILF3, PRR12, SBF1, HDGF, KPNB1, MTA2, MTND3P20,
EP300, SEC16A, SF1, SMG5, RNF169, MYH9, CHD8, RAD23B, PCNX3, LSM14B, SMCR8, SF3A1, NUP153, YBX1, ITPR3, PLCG1, BAG6, IGKV2D-36, INTS1, ELOCP10, ELOCP34, TAOK2, HIRA, CARM1, MTOR,
DYNC1H1, FBXL19, DAZAP1, CSNK1G2, UBR5, SSRP1, CDK12, KDM3B, CDC42BPB, NSD2, TRIM28, SFPQ, DDX17, HYOU1, FAM120A, CRIPTOP1, KMT2B, SEPTIN9, MDN1, SNRNP200, IGF2R, POM121, ZNF646, TRIO, PHRF1,
USP9YP24, BAZ2A, SMARCC1, KDM2A, WDR82, SLC7A1, GANAB, MARK2, EIF3A, BRK1P2, CLUH, GTF2I, UGGT1, PPP6R1, NUP205, HDLBP, PRPF19, SCRIB, HNRNPUL2-BSCL2, FAM168B, SMG7, ACACA, TMEM63B, CIC, ZDHHC5,
IGHVII-67-1, DDB1, REXO1, ISY1-RAB43, MPRIP, MINK1, USP7, ZNF609, SYNGAP1, MYBBP1A, FBRS, STRN, CPSF7, ATXN2L, NCAPD2, ARHGEF11, GLYR1, NEURL4, TAF15, CAD, GNB1, IQGAP1, DIDO1, TRAF7, MOGS,
ANP32A, PANK3, ELOCP17, BCL9L, POLR1A, PPP1R9B, NUP210, ANAPC1, ANKRD52, KLF13, ICE1, ADAR, ALMS1, LENG8, UBE2V1P7, ASXL1, KIFC1, ZNF664, STRN4, ZNF598, TET3, PIP5K1A, DDX42, RBMY2UP, ERF,
CKAP5, DNM2, ECPAS, ZMIZ2, MLEC, PES1, UBE3C, MTA1, MLLT6, ARHGEF2, SPTAN1, CMTR1, SERBP1, CREBBP, SMG1, SYMPK, MED13L, MAZ, CCAR2, RANGAP1, AMBRA1, TCF3, PRKCSH, NUMA1, NCOR2,
PLCB3, RERE, INPPL1, TNRC18, URB1, SNRNP70, VARS1, CABIN1, CANX, NFE2L1, PKD1P1, LDB1, DHX9, XPO1, ATP11B, DCAF15, RAB35, SKI, EIF3B, RBM12, RAI1, SND1, ASXL2, PTPN11, SENP3,
MGAT5, VPS13D, UBQLN1, MACF1, CAPRIN1, FLNA, HNRNPAB, PLCG2, PABPC1, CLTC, POLE, AP2B1, ABL1, PDCD11, LRPPRC, SH3BP5L, JADE2, GOLGA2P7, ARFGEF2, ATXN1L, RAPGEF1, TOPBP1, USP19, LRRC59, AP3D1

Transcription factor: TCF20 (transcription factor 20)
